Organism: Homo sapiens
Source: Probes & Drugs

Targets (4):
- MAPT (microtubule associated protein tau): biochemical pActivity 4.75
- HTR6 (5-hydroxytryptamine receptor 6): cellular pActivity 6.02
- POLB (DNA polymerase beta): biochemical pActivity 4.5
- RXFP1 (relaxin family peptide receptor 1): biochemical pActivity 4.45

Compound: PD231081
